Organism: Mus musculus
Source: Gene Ontology annotations
Aspect: biological process
Further genes annotated only to more specific terms: 486
Evidence codes: IBA biological aspect of ancestor; IEA electronic annotation

Genes annotated directly (1):
- Unc93a (unc-93 homolog A): involved in, IBA

Genes annotated directly: involved in, IEA (5):
Ank2, Fbxl5, Ank1, Ank3, Fxn

GO term: inorganic ion homeostasis
Any process involved in the maintenance of an internal steady state of inorganic ions within an organism or cell.
Identifier: GO:0098771
Parent terms: is a chemical homeostasis
Child terms with annotated genes: intracellular iron ion homeostasis (80); intracellular zinc ion homeostasis (32); magnesium ion homeostasis (17); phosphate ion homeostasis (22); sulfate ion homeostasis (1); chloride ion homeostasis (19); copper ion homeostasis (21); manganese ion homeostasis (6); calcium ion homeostasis (269); potassium ion homeostasis (32); sodium ion homeostasis (39); multicellular organismal-level iron ion homeostasis (35); ammonium homeostasis (8)
